Organism: Sus scrofa
Source: Gene Ontology annotations
Aspect: biological process
Evidence codes: IBA biological aspect of ancestor; IEA electronic annotation; ISS sequence or structural similarity

Genes annotated directly (8):
- CDT1 (chromatin licensing and DNA replication factor 1): involved in, IBA; IEA
- DNA2 (DNA replication helicase/nuclease 2): involved in, IEA
- MDC1 (mediator of DNA damage checkpoint 1): involved in, IEA; ISS; IBA
- RAD9A (RAD9 checkpoint clamp component A): involved in, IBA
- RAD9B (RAD9 checkpoint clamp component B): involved in, IBA
- TIMELESS (timeless circadian regulator): involved in, IBA
- TIPIN (TIMELESS interacting protein): involved in, IEA
- TOPBP1 (DNA topoisomerase II binding protein 1): involved in, IEA

Further genes annotated to more specific terms (6):
CLSPN, DONSON, HUS1, NAE1, TICRR, ZNF830

GO term: DNA replication checkpoint signaling
A signal transduction process that contributes to a DNA replication checkpoint, that prevents the initiation of nuclear division until DNA replication is complete, thereby ensuring that progeny inherit a full complement of the genome.
Identifier: GO:0000076
Synonyms: DNA replication checkpoint; signal transduction involved in DNA replication checkpoint
Parent terms: is a DNA integrity checkpoint signaling
Child terms with annotated genes: mitotic DNA replication checkpoint signaling (7)
